Organism: Mus musculus
Source: miEAA, GO Annotations indirect mature

microRNAs (35):
- mmu-miR-10a-5p
- mmu-miR-10b-5p
- mmu-miR-1192
- mmu-miR-1195
- mmu-miR-1199-5p
- mmu-miR-124-3p
- mmu-miR-149-5p
- mmu-miR-15a-5p
- mmu-miR-181a-5p
- mmu-miR-181b-5p
- mmu-miR-1946a
- mmu-miR-206-3p
- mmu-miR-217-5p
- mmu-miR-21a-5p
- mmu-miR-221-3p
- mmu-miR-297a-5p
- mmu-miR-298-5p
- mmu-miR-3065-5p
- mmu-miR-3089-5p
- mmu-miR-30a-5p
- mmu-miR-30c-5p
- mmu-miR-329-3p
- mmu-miR-339-5p
- mmu-miR-344d-3p
- mmu-miR-344e-3p
- mmu-miR-362-3p
- mmu-miR-410-3p
- mmu-miR-495-3p
- mmu-miR-546
- mmu-miR-665-3p
- mmu-miR-690
- mmu-miR-706
- mmu-miR-709
- mmu-miR-7b-5p
- mmu-miR-804

microRNA set: mesenchymal cell differentiation involved in bone development (GO:1901706)
